Organism: Homo sapiens
Source: CellMarker 2.0
Tissue: Liver
Condition: normal

Marker genes (6):
- ACTA2 (actin alpha 2, smooth muscle): experiment (PMID 33550587)
- Vimentin: experiment (PMID 9251679)
- TIMP1 (TIMP metallopeptidase inhibitor 1): experiment (PMID 33550587)
- COL1A1 (collagen type I alpha 1 chain): experiment (PMID 33550587)
- RBP1 (retinol binding protein 1): reported as CRBP1; experiment (PMID 28348420)
- alpha-SMA: experiment (PMID 10068108, 15780062, 17274978, 2051901, 20725787, 24849310, 28348420, 9251679)

Cell type: Myofibroblast, Liver
Cell Ontology: CL:0000186
Papers: Appearance of alpha-smooth-muscle-actin-positive cells in hepatic fibrosis. Liver 1991 (PMID 2051901) | Characterization of a new human liver myofibroblast cell line: transcriptional regulation of plasminogen activator inhibitor type I by transforming growth factor beta 1. Laboratory investigation; a journal of technical methods and pathology 1997 (PMID 9251679) | Myofibroblasts are responsible for collagen synthesis in the stroma of human hepatocellular carcinoma: an in vivo and in vitro study. Journal of hepatology 1999 (PMID 10068108) | In situ expression patterns of melanoma inhibitory activity 2 in healthy and diseased livers. Liver international : official journal of the International Association for the 2005 (PMID 15780062) | Inhibition of activin receptor-like kinase 5 attenuates bleomycin-induced pulmonary fibrosis. Experimental and molecular pathology 2007 (PMID 17274978) | Analysis of biliary epithelial-mesenchymal transition in portal tract fibrogenesis in biliary atresia. Digestive diseases and sciences 2010 (PMID 20725787) | Treatment response in the PIVENS trial is associated with decreased Hedgehog pathway activity. Hepatology (Baltimore, Md.) 2014 (PMID 24849310) | Reelin expression in human liver of patients with chronic hepatitis C infection. European journal of histochemistry : EJH 2017 (PMID 28348420)
